Organism: Mus musculus
Source: miEAA, GO Annotations indirect mature

microRNAs (3):
mmu-miR-155-5p, mmu-miR-17-5p, mmu-miR-20a-5p

microRNA set: metanephric cap mesenchymal cell proliferation involved in metanephros development (GO:0090094)
